Organism: Rattus norvegicus
Source: Rat Genome Database disease ontology annotations
Evidence codes: ISO sequence orthology

Genes annotated directly (1):
- Aimp2 (aminoacyl tRNA synthetase complex-interacting multifunctional protein 2): ISO from OMIM; ISO from ClinVar PMID:25741868

Disease: hypomyelinating leukodystrophy 17
A hypomyelinating leukodystrophy characterized by onset in early infancy of microcephaly and lack of overall development that has material basis in homozygous mutation in the AIMP2 gene on chromosome 7p22.
Identifier: DOID:0070404
Synonyms: HLD17
Parent terms: is a autosomal recessive disease; is a hypomyelinating leukodystrophy
